microRNA set: Activated point mutants of FGFR2
Species: Homo sapiens
Database: miEAA, miRPathDB Reactome mature

microRNAs (4):
hsa-miR-433-3p, hsa-miR-4643, hsa-miR-7109-3p, hsa-miR-140-5p
